Organism: Caenorhabditis elegans
Source: Alliance of Genome Resources disease annotations
Evidence codes: IEA electronic annotation

Associated genes (1):
- clh-5 (Chloride channel protein): implicated via orthology, IEA based on CLCN5 (Hsa)

Disease: X-linked nephrolithiasis type I
A renal tubular transport disease characterized by proximal renal tubular reabsorptive failure, hypercalciuria, nephrolithiasis, and renal insufficiency with absence of rickets that has material basis in hemizygous or homozygous mutation in the CLCN5 gene on chromosome Xp11.23.
Identifier: DOID:0111798
Synonyms: Nephrolithiasis 1; NEPHROLITHIASIS, X-LINKED RECESSIVE; Nephrolithiasis, X-Linked Recessive, Type 1; NPHL1; Urolithiasis, X-Linked Recessive, Type 1; X-linked nephrolithiasis with renal failure
Parent terms: is a X-linked recessive disease; is a calcium oxalate nephrolithiasis; is a kidney failure; is a renal tubular transport disease
